Organism: Drosophila melanogaster
Source: Gene Ontology annotations
Aspect: cellular component
Evidence codes: IEA electronic annotation

Genes annotated directly (3):
- mia (meiosis I arrest): part of, IEA
- Saf6 (SAGA factor-like TAF6): part of, IEA
- Taf6 (TBP-associated factor 6): part of, IEA

GO term: SLIK (SAGA-like) complex
A SAGA-type histone acetyltransferase complex that contains a smaller form of Spt7 (lacking the SPT8 binding region) than the fungal SAGA complex, and consequently lacks Spt8. The complex is involved in the yeast retrograde response pathway, which is important for gene expression changes during mitochondrial dysfunction.
Identifier: GO:0046695
Synonyms: SAGA (alt) complex; SALSA complex; SLIK/SALSA complex
Parent terms: is a SAGA-type complex
